Organism: Drosophila melanogaster
Source: FlyBase phenotype annotations (phenotypic class, or the anatomical structure affected)

Genes whose perturbation gives this phenotype (1):
- insc (inscuteable): insc<22> PMID:11171389

Phenotype: abdominal ventral sensillum campaniformium vc3
